PMC10291055-DataSheet 2.xlsx-DAVID Top 2 Genes down-Annotation Cluster 1 Cell Cycle
Homo sapiens, Enrichr library Rummagene signatures

Study: PMC10291055
Set type: gene sets mined from supplementary tables of open-access papers
Resource: https://rummagene.com/

Labelled down (80):
- ANAPC5 (anaphase promoting complex subunit 5)
- ANAPC7 (anaphase promoting complex subunit 7)
- ANXA11 (annexin A11)
- ARL2 (ARF like GTPase 2)
- AURKA (aurora kinase A)
- AURKB (aurora kinase B)
- AURKC (aurora kinase C)
- BECN1 (beclin 1)
- BRCA1 (BRCA1 DNA repair associated)
- CCNE1 (cyclin E1)
- CCNF (cyclin F)
- CCNK (cyclin K)
- CDC20 (cell division cycle 20)
- CDC25A (cell division cycle 25A)
- CDC37 (cell division cycle 37, HSP90 cochaperone)
- CDC6 (cell division cycle 6)
- CDCA2 (cell division cycle associated 2)
- CDCA8 (cell division cycle associated 8)
- CDK10 (cyclin dependent kinase 10)
- CDKN1A (cyclin dependent kinase inhibitor 1A)
- CDT1 (chromatin licensing and DNA replication factor 1)
- CENPC (centromere protein C)
- CENPX (centromere protein X)
- CETN3 (centrin 3)
- CHAF1A (chromatin assembly factor 1 subunit A)
- CHAF1B (chromatin assembly factor 1 subunit B)
- CIT (citron rho-interacting serine/threonine kinase)
- CLASP2 (cytoplasmic linker associated protein 2)
- DCTN1 (dynactin subunit 1)
- DCTN3 (dynactin subunit 3)
- E2F1 (E2F transcription factor 1)
- E2F2 (E2F transcription factor 2)
- E2F6 (E2F transcription factor 6)
- ENTR1 (endosome associated trafficking regulator 1)
- FBXO5 (F-box protein 5)
- FZR1 (fizzy and cell division cycle 20 related 1)
- GADD45GIP1 (GADD45G interacting protein 1)
- GAK (cyclin G associated kinase)
- GMNN (geminin DNA replication inhibitor)
- HAUS2 (HAUS augmin like complex subunit 2)
- HAUS8 (HAUS augmin like complex subunit 8)
- HELLS (helicase, lymphoid specific)
- ITGB3BP (integrin subunit beta 3 binding protein)
- LIG1 (DNA ligase 1)
- MAD2L2 (mitotic arrest deficient 2 like 2)
- MAP3K20 (mitogen-activated protein kinase kinase kinase 20)
- MAPK12 (mitogen-activated protein kinase 12)
- MCM3 (minichromosome maintenance complex component 3)
- MCM5 (minichromosome maintenance complex component 5)
- MCM7 (minichromosome maintenance complex component 7)
- MCTS1 (MCTS1 re-initiation and release factor)
- MIS18A (MIS18 kinetochore protein A)
- MRPL41 (mitochondrial ribosomal protein L41)
- NCAPH (non-SMC condensin I complex subunit H)
- PIM3 (Pim-3 proto-oncogene, serine/threonine kinase)
- PLK1 (polo like kinase 1)
- PMF1 (polyamine modulated factor 1)
- PMF1-BGLAP (PMF1-BGLAP readthrough)
- PRCC (proline rich mitotic checkpoint control factor)
- PSME3 (proteasome activator subunit 3)
- PTP4A1 (protein tyrosine phosphatase 4A1)
- PTTG1 (PTTG1 regulator of sister chromatid separation, securin)
- PTTG2 (pituitary tumor-transforming 2)
- PTTG3P (pituitary tumor-transforming 3, pseudogene)
- RAD21 (RAD21 cohesin complex component)
- RAE1 (ribonucleic acid export 1)
- RASSF1 (Ras association domain family member 1)
- RBL1 (RB transcriptional corepressor like 1)
- REEP4 (receptor accessory protein 4)
- RPS6KA1 (ribosomal protein S6 kinase A1)
- SKA1 (spindle and kinetochore associated complex subunit 1)
- SMARCB1 (SWI/SNF related BAF chromatin remodeling complex subunit B1)
- TENT4B (terminal nucleotidyltransferase 4B)
- TIPIN (TIMELESS interacting protein)
- TPX2 (TPX2 microtubule nucleation factor)
- URGCP (upregulator of cell proliferation)
- USP22 (ubiquitin specific peptidase 22)
- USP37 (ubiquitin specific peptidase 37)
- VPS4A (vacuolar protein sorting 4 homolog A)
- ZW10 (zw10 kinetochore protein)
